Organism: Bos taurus
Source: Gene Ontology annotations
Aspect: biological process
Evidence codes: IEA electronic annotation

Genes annotated directly (1):
- HIF1A (hypoxia inducible factor 1 subunit alpha): involved in, IEA

Further genes annotated to more specific terms (2):
- CTSV (cathepsin V)
- MMP12 (matrix metallopeptidase 12)

GO term: elastin metabolic process
The chemical reactions and pathways involving elastin, a glycoprotein which is randomly coiled and crosslinked to form elastic fibers that are found in connective tissue.
Identifier: GO:0051541
Synonyms: elastin metabolism
Parent terms: is a glycoprotein metabolic process
Child terms with annotated genes: elastin catabolic process (2)
